microRNA set: DSCR3
Species: Homo sapiens
Database: miEAA, miRTarBase mature

microRNAs (34):
- hsa-miR-1292-5p
- hsa-miR-15a-5p
- hsa-miR-15b-5p
- hsa-miR-16-5p
- hsa-miR-1827
- hsa-miR-195-5p
- hsa-miR-19a-3p
- hsa-miR-19b-3p
- hsa-miR-203a-3p
- hsa-miR-204-3p
- hsa-miR-3192-5p
- hsa-miR-335-5p
- hsa-miR-3929
- hsa-miR-4314
- hsa-miR-4471
- hsa-miR-4478
- hsa-miR-4646-5p
- hsa-miR-4649-3p
- hsa-miR-4722-5p
- hsa-miR-4768-3p
- hsa-miR-485-5p
- hsa-miR-5192
- hsa-miR-619-5p
- hsa-miR-6506-5p
- hsa-miR-665
- hsa-miR-6746-5p
- hsa-miR-6771-5p
- hsa-miR-6808-5p
- hsa-miR-6884-5p
- hsa-miR-6893-5p
- hsa-miR-7160-5p
- hsa-miR-8059
- hsa-miR-877-5p
- hsa-miR-940
